Organism: Homo sapiens
Source: ChEA3 tissue library, skin
Content: genes co-expressed with the factor in samples of this tissue

Co-expressed genes (300):
HIPK4, PCDH8P1, SEPTIN2P1, RP11-666A8.11, BYSL, ZNF337, RPL37P4, RHOQP3, MTCO1P3, RP11-263C16.2, CDK8, RHOQP2, RPL35AP35, PDCD6, H3P36, CDKN2D, RP9, NUB1, MTND2P24, RPS26P43, CTC-498M16.3, RP13-279N23.2, TATDN1, RP5-1189B24.1, OSER1,
RP11-490D19.8, POLRMTP1, RP11-444J21.2, PLA2G15, RP11-702C7.2, DYNLL1P7, HMGB1P41, RP11-497K15.1, PTMAP1, PSMC1P5, RP11-255B23.1, AC005336.5, RP4-796I17.5, ASIC1, DTD2, EPOR, RPL29P7, RP11-718B12.5, MTCYBP16, VDAC3P1, SNRNP48, GOLGA6L1, RP11-4M23.4, RP3-406A7.3, HMGB1P27,
ZZZ3, RP5-1099C19.2, RPL32P31, RP11-459A10.1, MAPK12, OTUD4P1, MTCYBP7, EEF1A1P20, KDM8, RPL12P17, LSM6P2, ITGAE, MTCO2P2, RP11-410L14.1, ZCCHC3, MINDY2, SLFN12, MTCO1P18, NDUFB4P11, MTCO3P27, SIRT6, RPL18AP15, CTD-3066C23.1, RP11-120J4.1, RP11-193E15.4,
RP1-206D15.5, RP11-563H6.1, MPRIPP1, MTCO1P14, HDAC11, RPL23P11, RPL7AP73, RNASEH2A, BEX1, UNC93B1, RP11-809N8.5, COA8, TTF2, POLRMT, ATP11C, ZWINT, MYBBP1A, DLK2, NDN, RP11-267J23.4, GADD45A, PMM2, RP3-403A15.1, SNRPGP2, PIN4,
MOB2, RP11-420A21.1, COG2, RP11-218F4.2, STX1A, FIP1L1, PEX11G, OCIAD1, RP11-200A13.2, HMGB1P11, AC006335.11, SUPT5H, MRPL28, MT1B, MTND5P12, RP11-81B10.2, CH507-9B2.5, RPL5P11, AC016142.1, AC104981.1, AL133335.1, GDPD4, NAPG, RPL7P48, ATRIP,
AC000089.3, C12orf71, TPRA1, TUT1, EEFSEC, ENDOV, BCKDHA, MCM3AP, ZNF593, TMEM201, RP11-356M20.2, GS1-393G12.13, MCM2, JAGN1, RP11-359M6.2, RP11-65E22.2, ARL8B, RPL7AP8, TUSC3, MICB, ROM1, RP11-534L20.4, PRDM9, RPL5P32, RP11-829H16.2,
RGL2, LETM2, FAM221B, GLYR1, NUBP2, USP9YP4, RP11-7F17.1, ARGFXP1, RPS19BP1, DKC1, TRIP6, ELFN2, ODAD3, SRBD1, ZXDB, ALDOAP2, FMC1, MT1L, MNT, BTG3, FAM89B, LRWD1, PANK4, MTND2P8, CSNK2B,
VPS29, PIN4P1, ANKS1B, AKR7A2, CPTP, C3orf49, HMGB1P1, TIMM29, PPP2R1A, ERH, AC087650.1, NDUFC1, SIN3B, RP11-190C22.1, URB2, RP11-55K22.2, NECAB3, RP11-83J16.3, RP11-157G21.2, PRKD1, AC013262.1, ZNF827, TBCA, AGPAT2, ZNRF1,
CUEDC2, RPL12P13, MT1A, IRX1, RP11-181C21.4, TSR3, NLGN2, TIMM44, BRIX1, RP11-334A14.2, ABHD12, TMEM175, RIN1, RPS20P14, ANKRD40, SAC3D1, RP11-846F4.6, CUTA, GOLGA2P10, HEXB, TMEM250, MTRNR2L5, RANBP9, TFG, MT1P3,
CCDC13, CTBP1, DYNLT2B, COA6, HECTD3, CTD-2666L21.3, LSM3, RP11-497H16.7, KLHDC2, BCKDK, EFEMP2, TMEM160, VSX1, RBFA, MTCO1P24, MTCO1P22, FDX2, ZNF512B, MPPE1, GTF2F1, ATF5, ZNF598, MKKS, WDR77, P3H1,
RPSAP76, DNAH14, RNF41, VAT1L, EFCAB13, KPNA1, HMGB1P31, RP11-352E6.2, C2orf42, PLCB3, PRPF4, TTC5, NDST2, BBC3, AC109829.2, NDUFB11, HEBP1, ZNF384, MTATP8P1, SHCBP1L, RPL10P5, PAF1, MTND4P35, KLKP1, ARPC1B,
MTND5P14, SF3B4, RUNX3, NPM1P35, PRPF19, DERL2, AC055733.1, MTND1P23, DYNLL1, BCL7B, CHID1, FBXO5, SCOCP1, TCEAL3, RPL12P44, PTMAP8, RP11-144L1.8, BAX, RPS16, RIPK2, CLCN2, CTXN1, NPM1P13, DCXR, PSMC1

Transcription factor: FIZ1 (FLT3 interacting zinc finger 1)
